lmf1
Homo sapiens, Harmonizome dataset GeneRIF Biological Term Annotations

lipase maturation factor 1. The protein encoded by this gene resides in the endoplasmic reticulum, and is involved in the maturation and transport of lipoprotein lipase through the secretory pathway. Mutations in this gene are associated with combined lipase deficiency. Alternatively spliced transcript variants have been found for this gene. [provided by RefSeq, May 2010] (NCBI Entrez Gene Database, 64788)

Set type: biological term
Association: gene-biological term associations from literature-supported statements describing functions of genes
Measurement: association by literature curation

Genes (3):
- LIPC (lipase C, hepatic type)
- LMF1 (lipase maturation factor 1)
- LPL (lipoprotein lipase)
